# chemical compound accumulation: increased (NADP(+))

Organism: Saccharomyces cerevisiae S288C
Source: Saccharomyces Genome Database phenotype annotations

Genes whose perturbation gives this phenotype (4):
- ALD6 (aldehyde dehydrogenase (NADP(+)) ALD6): null, classical genetics, glucose-containing, increased levels of NADP(+) in the null mutant compared to wt after 12 hours in glucose-containing m PMID:39273244
- ERG6 (sterol 24-C-methyltransferase): null, classical genetics, catechol (1.6mg/ml), 4.41-fold increase in the levels of NADP(+) in the null mutant compared to a 4.89-fold decrease in w PMID:38450166
- SOD1 (superoxide dismutase SOD1): null, classical genetics, 3.2-fold increase in the levels of NADP+ in the null mutant PMID:36614102
- ZWF1 (glucose-6-phosphate dehydrogenase): null, classical genetics, glucose-containing, increased levels of NADP(+) in the null mutant compared to wt after 12 hours in glucose-containing m PMID:39273244

Parent terms: is a chemical compound accumulation: increased
